# venous insufficiency

Organism: Danio rerio
Source: Alliance of Genome Resources disease annotations
Evidence codes: IEA electronic annotation

A vein disease that is characterized by impaired flow of blood through the veins.

Associated genes (3):
- gstt1a (glutathione S-transferase theta 1a): implicated via orthology, IEA based on GSTT1 (Hsa)
- gstt1b (glutathione S-transferase theta 1b): implicated via orthology, IEA based on GSTT1 (Hsa)
- icam3 (intercellular adhesion molecule 3): marker via orthology, IEA based on ICAM1 (Hsa)

Further genes annotated to more specific terms (3):
cat pecam1a pecam1b

Identifier: DOID:10128
Synonyms: peripheral venous insufficiency; Venous Insufficiencies
Parent terms: is a vein disease
Child terms with annotated genes: chronic venous insufficiency (3)
